ataxia-oculomotor apraxia 3
Homo sapiens, Alliance of Genome Resources disease annotations

An autosomal recessive cerebellar ataxia that is characterized by poor coordination and balance (ataxia) that worsen over time and that has material basis in homozygous mutation in the PIK3R5 gene on chromosome 17p13.

Identifier: DOID:0060557
Synonyms: AOA3; ataxia with oculomotor apraxia type 3; PIK3R5-RELATED CONDITION
Parent terms: is a autosomal recessive cerebellar ataxia; is a apraxia; is a ataxia telangiectasia; is a Hereditary Eye Diseases
Evidence codes: IAGP association of genotype and phenotype

Associated genes (1):
- PIK3R5 (phosphoinositide-3-kinase regulatory subunit 5): implicated, IAGP
